Organism: Mus musculus (genes given as human orthologs)
Source: Harmonizome dataset MPO Gene-Phenotype Associations
Set type: phenotype
Association: gene-phenotype associations from phenotyping studies of knockout mice
Measurement: association by various assays depending on phenotype

Genes (50):
ADRB2, AGER, ATP6V0D2, BMAL1, CD47, CD68, CEBPB, CLCN7, CLDN18, CNMD, CNOT3, COL1A1, CSF1, CSF1R, CTSK, CYP19A1, ESRRA, FARP2, FOSL2, GAB2, GNPTAB, GPR65, GSK3B, HIVEP3, IAPP,
IL1B, IL1R1, IL20RA, INPP4B, JAK1, LIF, LRP5, LRRK1, NCOA1, NLRP3, OSTM1, PHEX, SIGLEC15, SPP1, SRC, STAT1, SYK, TCIRG1, TMEM64, TNFSF11, TOB2, TRAF6, TYROBP, USP1, WWOX

Set: abnormal bone resorption
anomaly in the process of degrading the organic and inorganic phases of bone by absorption, usually by the abnormal function or by absence of osteoclasts (Mammalian Phenotype Ontology, MP_0004945)
Link: http://www.informatics.jax.org/searches/Phat.cgi?id=MP:0004945
